Damseh-Danson neurodevelopmental disorder
Danio rerio, Alliance of Genome Resources disease annotations

An autosomal recessive intellectual developmental disability that is characterized by global developmental delay apparent from infancy and that has material basis in homozygous or compound heterozygous mutation in the SNX27 gene on chromosome 1q21.

Identifier: DOID:0051092
Synonyms: NEURODEVELOPMENTAL DISORDER WITH SEIZURES, ABSENT LANGUAGE, AND BEHAVIORAL ABNORMALITIES
Parent terms: is a autosomal recessive intellectual developmental disorder
Evidence codes: IEA electronic annotation

Associated genes (2):
- snx27a (sorting nexin 27a): implicated via orthology, IEA based on SNX27 (Hsa)
- snx27b (sorting nexin 27b): implicated via orthology, IEA based on SNX27 (Hsa)
